Organism: Homo sapiens
Source: Enrichr library Rare Diseases AutoRIF ARCHS4 Predictions
Set type: genes associated with a disease
Resource: https://amp.pharm.mssm.edu/geneshot/

Genes (200):
SLCO1B1, POR, CFHR3, SDS, UGT2B10, F13B, PON1, APOC3, ACSS2, SAA4, HGD, INHBC, CYP2C8, MBL2, HPX, HGFAC, APOC2, TJP2, EHHADH, TMBIM1, SLCO2B1, RGN, ABCG5, OTC, ALDH3A2,
F12, NR1H4, ANG, C4B, MST1, ACP2, F9, CFHR5, SERPINC1, DPYS, CERS2, SERPINA7, APOE, AOX1, CFI, ABCB4, CES1, C8A, MTND4P20, ANGPTL3, HPR, PCK2, F5, SLC2A2, SLC39A14,
ADH4, SERPINA4, C3, ADH1C, PAH, TDO2, UGT1A3, MTARC2, MLXIPL, HPD, CYP2A6, GJB1, GPT, HAO1, C3P1, SEPHS2, SERPINF2, C4BPA, C2orf72, NAGLU, ATRN, RBP4, PLG, BHMT2, APOH,
ACOX2, NUCB1, F2, LDHD, ABCB11, SLC25A47, ALDH4A1, CFHR2, HPN, ACSM5, CPB2, UROC1, NR1I2, PCYT2, CYP8B1, CYP2C9, MST1P2, A2M, G6PC1, ALDH1L1, UGT2B7, AGXT2, CYP4A22, NAT2, F7,
ACOT12, HP, SHMT1, ADH1A, TF, SLC22A7, AGT, ORM2, OSGIN1, GATM, FGG, AMBP, GYS2, AGFG2, APOC1, HNF4A, GLYCTK, SEC16B, C8B, SERPINA1, AFM, A1CF, FGL1, C6, SERPINA5,
CYP4A11, SERPIND1, ORM1, ASGR1, FMO5, ADIPOR2, HYAL1, ITIH1, AGXT, UGT1A4, ASL, MAT1A, GRINA, ACSM2B, APOA5, ADH6, PC, PCK1, ITIH3, GLUD1, RP5-966M1.6, KNG1, ACSM2A, AKR1C4, HRG,
F11, TMT1A, UGT2B4, C2, SEMA4G, CFB, ITIH4, GLYAT, FMO3, FGB, CYP2D6, CYP4F2, ENTPD5, RNF128, CYP2E1, ARG1, TMEM63B, CYP27A1, SLC38A3, PROC, FTCD, PRODH2, SERPINA11, HSD17B6, ITIH2,
C4A, EPHX1, HAO2, APOC4-APOC2, ABCG8, ASGR2, TMPRSS6, FGA, HNMT, BAAT, C5, ALB, CFH, VTN, SELENOP, RP4-608O15.3, AADAC, APCS, ARHGEF10L, SLC22A1, SLC28A1, TMEM37, PLGLB2, CYP2C18, MAOB

Set: Zellweger syndrome
